# GOBP_POSITIVE_REGULATION_OF_CELL_CYCLE_G2_M_PHASE_TRANSITION

Organism: Mus musculus
Source: MSigDB 2026.2.Mm, GO biological process

positive regulation of cell cycle G2/M phase transition

Members (34):
App, Atad5, Brd4, Camk2d, Ccnb1, Ccnd1, Cdc25a, Cdc25b, Cdc25c, Cdc7, Cdk1, Cdk4, Chek1, Dtl, Dyrk3, Fbxo5, Hspa2, Lmnb1, Mta3, Npm1, Pbx1, Pim1, Rab11a, Rad51b, Rad51c,
Rcc2, Rrm1, Rrm2b, Sin3a, Smarcd3, Stox1, Vps4b, Wee1, Wnt10b

Exact source: GO:1902751
